Organism: Homo sapiens
Source: Probes & Drugs

Targets (17):
- HTR1A (5-hydroxytryptamine receptor 1A): biochemical pActivity 6.06
- CHRM2 (cholinergic receptor muscarinic 2): biochemical pActivity 5.58
- MAPT (microtubule associated protein tau): biochemical pActivity 6.8
- DRD1 (dopamine receptor D1): biochemical pActivity 4.84
- HRH1 (histamine receptor H1): antagonist; biochemical pActivity 7.7; drug target
- HTR2A (5-hydroxytryptamine receptor 2A): biochemical pActivity 5.14
- ADRA1A (adrenoceptor alpha 1A): cellular pActivity 4.65
- SLC6A4 (solute carrier family 6 member 4): biochemical pActivity 5.42
- SLC6A2 (solute carrier family 6 member 2): inhibitor; biochemical pActivity 6.67; drug target
- ADRA2A (adrenoceptor alpha 2A): biochemical pActivity 5.02
- DRD3 (dopamine receptor D3): biochemical pActivity 4.79
- LMNA (lamin A/C): biochemical pActivity 4.45
- HTR6 (5-hydroxytryptamine receptor 6): biochemical pActivity 5.48
- DRD2 (dopamine receptor D2): biochemical pActivity 4.52
- FFP: biochemical pActivity 4.1
- HTR7 (5-hydroxytryptamine receptor 7): biochemical pActivity 4.91
- OPRM1 (opioid receptor mu 1): biochemical pActivity 4.54

Compound: DIBENZEPIN
